Organism: Homo sapiens
Source: GenCC gene-disease validity submissions

Genes (1):
- PKLR: limited (autosomal dominant, Labcorp Genetics (formerly Invitae)) PMID:9090535 PMID:26658699

Disease: pyruvate kinase hyperactivity
Identifier: MONDO:0007067
